resistance to chemicals: decreased (terbinafine)
Candida albicans SC5314, Candida Genome Database phenotype annotations

Parent terms: is a resistance to chemicals: decreased

Genes whose perturbation gives this phenotype (35):
- ARV1 (sterol homeostasis protein): null, homozygous diploid, classical genetics PMID:22142782
- ATG1 (serine/threonine protein kinase): null, homozygous diploid, classical genetics PMID:39722442
- ATG13: null, homozygous diploid, classical genetics PMID:36476055
- ATG9 (autophagy protein): null, homozygous diploid, classical genetics PMID:39722442
- BCK1 (mitogen-activated protein kinase kinase kinase): null, homozygous diploid, classical genetics PMID:20865172
- CAALFM_C103750WA (uncharacterized protein): null, homozygous diploid, classical genetics PMID:38786671
- CAALFM_C109430WA (uncharacterized protein): null, homozygous diploid, classical genetics PMID:29791811
- CAALFM_C208100WA (uncharacterized protein): overexpression, homozygous diploid, classical genetics PMID:23620174
- CCH1 (Cch1p): null, homozygous diploid, classical genetics PMID:20865172
- CDR1 (ATP-binding cassette multidrug transporter): null, homozygous diploid, classical genetics PMID:8891134
- CMP1 (calcineurin catalytic subunit A): null, homozygous diploid, classical genetics, decreased MIC, and decreased survival at drug concentrations over MIC PMID:12753189; null, homozygous diploid, classical genetics PMID:20865172
- CYB5 (Cyb5p): null, homozygous diploid, classical genetics PMID:15328107
- CYR1 (adenylate cyclase): null, homozygous diploid, classical genetics, drug sensitivity of the mutant is enhanced by MDL-12330A and partially rescued by cAMP PMID:14506030
- ERG1 (squalene monooxygenase): null, heterozygous diploid, competitive growth PMID:17604452; repressible, heterozygous diploid, classical genetics PMID:16246085; repressible, heterozygous diploid, classical genetics PMID:16607011
- ERG11 (sterol 14-demethylase): unspecified, unknown ploidy, classical genetics PMID:15105135
- ERG2 (C-8 sterol isomerase): unspecified, unknown ploidy, classical genetics PMID:15105135; null, homozygous diploid, classical genetics PMID:26231054
- ERG24 (delta(14)-sterol reductase): null, homozygous diploid, classical genetics PMID:26231054
- ERG6 (sterol 24-C-methyltransferase): null, homozygous diploid, classical genetics PMID:38764175
- GPI2 (phosphatidylinositol N-acetylglucosaminyltransferase): null, heterozygous diploid, classical genetics PMID:24356967
- IPT1 (inositolphosphotransferase): null, homozygous diploid, classical genetics PMID:16048959; null, homozygous diploid, classical genetics PMID:16246085
- MID1 (Mid1p): null, homozygous diploid, classical genetics PMID:20865172
- MKC1 (mitogen-activated serine/threonine-protein kinase): null, homozygous diploid, classical genetics PMID:20865172
- PKC1 (protein kinase C): null, homozygous diploid, classical genetics PMID:20865172
- PPZ1 (salt homeostasis regulator): null, homozygous diploid, classical genetics PMID:39709149
- PTC5 (type 2C protein phosphatase): null, homozygous diploid, classical genetics PMID:22882651
- SRV2 (adenylate cyclase-binding protein): null, homozygous diploid, classical genetics PMID:14506030
- SWI4 (SBF complex DNA-binding subunit): null, homozygous diploid, classical genetics PMID:20865172
- SWI6 (transcriptional regulator): null, homozygous diploid, classical genetics PMID:20865172
- TAC1 (Tac1p): null, homozygous diploid, classical genetics PMID:15590837
- TFP1 (H(+)-transporting V1 sector ATPase subunit A): null, homozygous diploid, classical genetics PMID:26255859
- TOP2 (DNA topoisomerase 2): overexpression, aneuploid, classical genetics PMID:20223895
- UPC2 (Upc2p): null, homozygous diploid, classical genetics PMID:15590814
- VMA10 (H(+)-transporting V1 sector ATPase subunit G): null, homozygous diploid, classical genetics PMID:31542189
- VMA4 (H(+)-transporting V1 sector ATPase subunit E): null, homozygous diploid, classical genetics PMID:31542189
- YPT1 (Rab family GTPase): null, heterozygous diploid, competitive growth PMID:17604452
